Organism: Escherichia coli K-12
Source: Gene Ontology annotations
Aspect: biological process
Evidence codes: EXP inferred from experiment; IBA biological aspect of ancestor; IDA direct assay; IEA electronic annotation; IMP mutant phenotype

Genes annotated directly (5):
- tdh (threonine dehydrogenase): acts upstream of or within, IMP PMID:8519804 | involved in, IEA
- tdcD (propionate kinase): acts upstream of or within, IDA PMID:9484901
- tdcB: acts upstream of or within, IDA PMID:4889010; IDA PMID:6751404; EXP PMID:7037754 | involved in, IEA; IBA
- ltaE: involved in, IBA
- kbl (2-amino-3-ketobutyrate CoA ligase): involved in, IEA

GO term: L-threonine catabolic process
The chemical reactions and pathways resulting in the breakdown of L-threonine.
Identifier: GO:0006567
Synonyms: threonine breakdown; threonine catabolism; threonine degradation
Parent terms: is a L-threonine metabolic process; is a amino acid catabolic process; is a proteinogenic amino acid catabolic process
